# Dividing plasma B cell, Peripheral blood

Organism: Homo sapiens
Source: CellMarker 2.0
Tissue: Peripheral blood
Condition: normal

Marker genes (3):
- CD38 (CD38 molecule): experiment (PMID 32788748)
- MKI67 (marker of proliferation Ki-67): experiment (PMID 32788748)
- MZB1 (marginal zone B and B1 cell specific protein): experiment (PMID 32788748)

Papers: Single-cell landscape of immunological responses in patients with COVID-19. Nature immunology 2020 (PMID 32788748)
